Organism: Homo sapiens
Source: miEAA, miRWalk GO mature

microRNAs (5):
- hsa-miR-744-3p
- hsa-miR-335-5p
- hsa-miR-98-5p
- hsa-miR-124-3p
- hsa-miR-1-3p

microRNA set: GO0002827 positive regulation of t helper 1 type immune response
